Organism: Mus musculus
Source: miEAA, GO Annotations indirect mature

microRNAs (123):
mmu-miR-706, mmu-miR-340-5p, mmu-miR-466d-3p, mmu-miR-221-3p, mmu-miR-344e-3p, mmu-miR-20a-5p, mmu-miR-7b-5p, mmu-miR-3084-3p, mmu-miR-1298-5p, mmu-miR-106a-5p, mmu-miR-669d-5p, mmu-miR-10a-5p, mmu-miR-9-5p, mmu-miR-466k, mmu-miR-541-5p, mmu-miR-466q, mmu-miR-466i-3p, mmu-miR-582-5p, mmu-miR-3572-3p, mmu-miR-466o-3p, mmu-miR-686, mmu-miR-17-5p, mmu-miR-377-3p, mmu-miR-149-5p, mmu-miR-501-5p,
mmu-miR-1958, mmu-miR-466c-3p, mmu-miR-297b-3p, mmu-miR-709, mmu-miR-5135, mmu-miR-3069-5p, mmu-miR-362-3p, mmu-miR-532-5p, mmu-miR-298-5p, mmu-miR-880-3p, mmu-miR-200b-3p, mmu-miR-211-5p, mmu-miR-136-5p, mmu-miR-466n-3p, mmu-miR-15a-5p, mmu-miR-3079-5p, mmu-miR-5101, mmu-miR-3087-3p, mmu-miR-26a-5p, mmu-miR-3074-2-3p, mmu-miR-292a-5p, mmu-miR-743a-3p, mmu-miR-504-5p, mmu-miR-3473c, mmu-miR-181a-5p,
mmu-miR-3110-5p, mmu-miR-203-3p, mmu-miR-100-5p, mmu-miR-342-3p, mmu-miR-339-5p, mmu-miR-466f-3p, mmu-miR-204-5p, mmu-miR-343, mmu-miR-129-5p, mmu-miR-758-3p, mmu-miR-297a-5p, mmu-miR-5134-5p, mmu-miR-1969, mmu-miR-1896, mmu-miR-99b-5p, mmu-miR-329-3p, mmu-miR-664-3p, mmu-miR-1903, mmu-miR-362-5p, mmu-miR-132-3p, mmu-miR-466a-3p, mmu-let-7b-5p, mmu-miR-410-3p, mmu-miR-466i-5p, mmu-miR-199a-3p,
mmu-miR-693-5p, mmu-miR-1928, mmu-miR-199b-3p, mmu-miR-743b-3p, mmu-miR-325-3p, mmu-miR-1929-5p, mmu-miR-290a-5p, mmu-miR-1192, mmu-miR-511-3p, mmu-miR-692, mmu-miR-344d-3p, mmu-miR-10b-5p, mmu-miR-1897-3p, mmu-miR-702-3p, mmu-miR-222-3p, mmu-miR-190a-5p, mmu-miR-30e-5p, mmu-miR-7a-5p, mmu-miR-24-3p, mmu-miR-3064-3p, mmu-miR-466e-3p, mmu-miR-1931, mmu-miR-742-3p, mmu-miR-669m-3p, mmu-miR-495-3p,
mmu-miR-466l-3p, mmu-miR-466p-3p, mmu-miR-760-5p, mmu-miR-466f, mmu-miR-509-5p, mmu-miR-511-5p, mmu-miR-467f, mmu-miR-324-3p, mmu-miR-3065-5p, mmu-miR-223-3p, mmu-miR-376c-3p, mmu-miR-467g, mmu-miR-99a-5p, mmu-miR-3108-5p, mmu-miR-466m-3p, mmu-miR-466b-3p, mmu-miR-16-5p, mmu-miR-135a-5p, mmu-miR-539-5p, mmu-miR-466d-5p, mmu-miR-466l-5p, mmu-miR-301b-3p, mmu-miR-1b-5p

microRNA set: protein homooligomerization (GO:0051260)
